Organism: Mus musculus
Source: miEAA, KEGG mature

microRNAs (34):
- mmu-miR-124-3p
- mmu-miR-126a-5p
- mmu-miR-129-5p
- mmu-miR-1927
- mmu-miR-1933-3p
- mmu-miR-1943-5p
- mmu-miR-1952
- mmu-miR-199a-3p
- mmu-miR-199b-3p
- mmu-miR-3071-5p
- mmu-miR-3097-3p
- mmu-miR-30e-5p
- mmu-miR-3110-3p
- mmu-miR-329-3p
- mmu-miR-335-3p
- mmu-miR-345-5p
- mmu-miR-362-3p
- mmu-miR-362-5p
- mmu-miR-466d-5p
- mmu-miR-466f-3p
- mmu-miR-466i-5p
- mmu-miR-466k
- mmu-miR-466l-5p
- mmu-miR-466q
- mmu-miR-467f
- mmu-miR-5101
- mmu-miR-5119
- mmu-miR-664-3p
- mmu-miR-669b-5p
- mmu-miR-669c-3p
- mmu-miR-6974-3p
- mmu-miR-717
- mmu-miR-7a-5p
- mmu-miR-7b-5p

microRNA set: One carbon pool by folate
